# glycosphingolipid binding

Organism: Rattus norvegicus
Source: Gene Ontology annotations
Aspect: molecular function
Evidence codes: IDA direct assay; IEA electronic annotation; IPI physical interaction; ISO sequence orthology

Binding to glycosphingolipid, a compound with residues of sphingoid and at least one monosaccharide.

Genes annotated directly (7):
- Cel (carboxyl ester lipase): enables, IDA PMID:15296737
- Il2 (interleukin 2): enables, IDA PMID:6609839
- Lama1 (laminin subunit alpha 1): enables, IEA; ISO
- Lamb1 (laminin subunit beta 1): enables, ISO
- Lamc1 (laminin subunit gamma 1): enables, ISO
- Lyn (LYN proto-oncogene, Src family tyrosine kinase): enables, IPI with PubChem_Compound:6450237 PMID:8106508
- Plekha8 (pleckstrin homology domain containing A8): enables, IEA; ISO

Further genes annotated to more specific terms (5):
Clip3, Epdr1, Mag, Psap, Rtn4r

Identifier: GO:0043208
Parent terms: is a sphingolipid binding; is a glycolipid binding
Child terms with annotated genes: ganglioside binding (5)
